Organism: Danio rerio
Source: Gene Ontology annotations
Aspect: molecular function
Evidence codes: IEA electronic annotation

Genes annotated directly: enables, IEA (7):
mmd, prf1.1, prf1.3, prf1.5, prf1.7, prf1.8, prf1.9

GO term: pore-forming activity
An activity in which a protein is inserted into the membrane of another cell where it forms transmembrane pores. Pores disrupts the integrity of the cell membrane, resulting in deregulated ion homeostasis, cellular dysfunction, and can result in cell death.
Identifier: GO:0140911
Synonyms: pore forming activity
Parent terms: is a molecular_function
